Relations of Homo sapiens TAF10 in MSigDB transcription factor motif sets, through Pathway Commons

TAF10 has its expression controlled by E4F1; ELK1; FOXQ1; GABPA; GABPB2; HAND1; LEF1; MAZ; MEIS1; RXRB; TEF.